Organism: Mus musculus
Source: Gene Ontology annotations
Aspect: molecular function
Evidence codes: IBA biological aspect of ancestor; IEA electronic annotation; ISO sequence orthology

Genes annotated directly (2):
- Mbd4 (methyl-CpG binding domain protein 4): enables, IEA; ISO
- Tdg (thymine DNA glycosylase): enables, IBA; IEA; ISO

GO term: pyrimidine-specific mismatch base pair DNA N-glycosylase activity
Catalysis of the removal of mismatched pyrimidine bases in DNA. Enzymes with this activity recognize and remove pyrimidines present in mismatches by cleaving the N-C1' glycosidic bond between the target damaged DNA base and the deoxyribose sugar. The reaction releases a free base and leaves an apyrimidinic (AP) site.
Identifier: GO:0008263
Synonyms: G/T-mismatch-specific thymine-DNA glycosylase activity
Parent terms: is a mismatch base pair DNA N-glycosylase activity
Child terms with annotated genes: G/U mismatch-specific uracil-DNA glycosylase activity (1); G/T mismatch-specific thymine-DNA glycosylase activity (1)
